# pICln-Sm protein complex

Organism: Drosophila melanogaster
Source: Gene Ontology annotations
Aspect: cellular component
Evidence codes: IBA biological aspect of ancestor; IEA electronic annotation

A protein complex that contains pICln (CLNS1A) and several Sm proteins, including SmD1, SmD2, SmE, SmF, and SmG.

Genes annotated directly (1):
- icln (icln): part of, IEA; IBA

Genes annotated directly: part of, IBA (4):
SmD2 SmF SmD1 SmE

Identifier: GO:0034715
Synonyms: 6S pICln complex
Parent terms: is a Sm-like protein family complex; part of cytoplasm
